# positive regulation of memory T cell activation

Organism: Macaca mulatta
Source: Gene Ontology annotations
Aspect: biological process
Evidence codes: IEA electronic annotation

Any process that activates or increases the frequency, rate or extent of memory T cell activation.

Genes annotated directly (1):
- CYRIB (CYFIP related Rac1 interactor B): involved in, IEA

Identifier: GO:2000568
Parent terms: is a positive regulation of T cell activation; is a regulation of memory T cell activation
Regulates: positively regulates memory T cell activation
